Organism: Homo sapiens
Source: GenCC gene-disease validity submissions

Genes (1):
- SIK3 (SIK family kinase 3): limited (autosomal recessive, Ambry Genetics); limited (unknown, Labcorp Genetics (formerly Invitae)) PMID:30232230; moderate (autosomal recessive, PanelApp Australia) PMID:22318228 PMID:30232230

Disease: spondyloepimetaphyseal dysplasia, Krakow type
Identifier: MONDO:0032571
